platelet-type bleeding disorder 10
Drosophila melanogaster, Alliance of Genome Resources disease annotations

A blood platelet disease characterized by autosomal recessive inheritance of variable bleeding tendency, thrombocytopenia, giant platelets, and prolonged bleeding times that has material basis in homozygous or compound heterozygous mutation in the CD36 antigen gene on chromosome 7q21.

Identifier: DOID:0111046
Synonyms: BDPLT10; CD36 Deficiency; platelet glycoprotein IV deficiency
Parent terms: is a autosomal recessive disease; is a blood platelet disease; is a Inherited Blood Coagulation Disease
Evidence codes: IEA electronic annotation

Associated genes (3):
- Snmp1 (Sensory neuron membrane protein 1): implicated via orthology, IEA based on CD36 (Hsa), Cd36 (Mmu)
- Snmp2 (Sensory neuron membrane protein 2): implicated via orthology, IEA based on CD36 (Hsa), Cd36 (Mmu)
- Spn28Dc (Serpin 28Dc): marker via orthology, IEA based on SERPINE1 (Hsa)
